Set: exoribonuclease
Organism: Homo sapiens
Source: Harmonizome dataset GeneRIF Biological Term Annotations
Set type: biological term
Association: gene-biological term associations from literature-supported statements describing functions of genes
Measurement: association by literature curation

Genes (10):
- APEX1 (apurinic/apyrimidinic endodeoxyribonuclease 1)
- DIS3L (DIS3 like exosome 3'-5' exoribonuclease)
- EXOSC10 (exosome component 10)
- EXOSC8 (exosome component 8)
- ISG20L2 (interferon stimulated exonuclease gene 20 like 2)
- PARN (poly(A)-specific ribonuclease)
- PDE12 (phosphodiesterase 12)
- RPP14 (ribonuclease P/MRP subunit p14)
- SETX (senataxin)
- XRN2 (5'-3' exoribonuclease 2)
